NONHSAG018290
Homo sapiens, miEAA, NPInter mature

microRNAs (5):
- hsa-miR-339-5p
- hsa-miR-551b-5p
- hsa-miR-551a
- hsa-miR-361-3p
- hsa-miR-1306-3p
